# collagen trimer

Organism: Macaca mulatta
Source: Gene Ontology annotations
Aspect: cellular component
Evidence codes: IEA electronic annotation

A protein complex consisting of three collagen chains assembled into a left-handed triple helix. These trimers typically assemble into higher order structures.

Genes annotated directly: part of, IEA (14):
COL11A1, COL11A2, COL1A1, COL1A2, COL2A1, COL4A1, COL4A2, COL4A3, COL4A4, COL4A5, COL4A6, COL5A1, COL6A2, LOX

Further genes annotated to more specific terms (28):
F6PXT8, COL28A1, COL8A1, COL5A2, COL14A1, COL16A1, COL9A2, COL22A1, COL17A1, COL5A3, LUM, COL20A1, COL24A1, COL12A1, COL9A1, COL6A3, COL15A1, LOC693357, COL9A3, COL6A1, COL6A5, COL3A1, COL21A1, COL19A1, COL10A1,
COL27A1, COL6A6, COL18A1

Identifier: GO:0005581
Parent terms: is a protein-containing complex
Child terms with annotated genes: fibrillar collagen trimer (11); FACIT collagen trimer (9); transmembrane collagen trimer (2); network-forming collagen trimer (8); multiplexin collagen trimer (2); von-Willerbrand-factor-A-domain-rich collagen trimer (7); collagen type XIX trimer (1)
